Organism: Homo sapiens
Source: ChEA3 tissue library, ovary
Content: genes co-expressed with the factor in samples of this tissue

Co-expressed genes (300):
ANKLE1, AC118758.1, CARD11, DOK6, PPP6R1, PPARGC1B, FBXO46, ADCY4, TBC1D22A, CTC-281F24.3, RPL18AP2, ACAP1, SNED1, CARD9, SLC25A44, FBLN2, PAX5, ASPSCR1, BEND3P3, UTP3, ABC13-47488600E17.1, DOCK8-AS1, PLA2G7, GPAA1P2, TRADD,
PYCARD, DNAJC5, DLGAP4, ZGPAT, JAG2, ROGDI, MYO1G, SART1, PPFIBP2, GGT5, MTERF4, DTX2P1, TMEM74B, TYMP, ARAP3, LASP1NB, AC079753.4, GGTLC2, MAPK10, PLEKHG5, METTL13, TRPV4, ZNF335, TIMM29, OBSCN,
HECTD3, STAB1, NOTCH4, GP2, CCDC120, ELN, RP11-372K20.1, HHIPL1, CD163L1, HSPB1, ADRB3, RP11-812E19.12, SBNO2, KLK2, CH17-212P11.8, MN1, SHANK3, CTD-2192J16.24, RCN3, SH3TC1, TNS2, CORO1A, BNIPL, RP11-759A9.2, LPO,
PARP3, ARID5A, USP17L23, TRIM26, FAM193A, CTD-2583A14.10, HMCN2, OR7E108P, ATOH8, TNRC18P3, IGHVII-26-2, HES2, TRIM56, CAPN15, RP11-307N16.6, OR7E10P, ACACB, SETD1B, SH3GL1P3, TOX4, OR2V2, SIDT1, CH17-60O17.7, HEYL, LRIT2,
STK11, SLC15A3, NCKAP1L, FAM151B, PCNX3, ZNF837, RP11-452D12.1, IGHV1OR21-1, RYKP1, FGD5, FBXL14, LTO1, KCNMB1, ANO9, RP11-949J7.8, TCIRG1, MAP3K11, DLL1, PLEKHH3, ACP5, TNK2, FCER2, CPPED1, AL590762.11, PAWRP1,
NTRK1, NCF1, CACNA1B, ZBTB7C, CACNG2, NCDN, RP11-545A16.3, TESK1, RP11-434I12.5, RHOXF1, CIITA, IGKV3OR2-268, RPL19P20, NLRC5, ALG1L2, RNF113B, RPGR, EIF4A2P5, GARIN5A, RP11-347C12.3, STAC3, B4GALT7, MAPK8IP2, ARVCF, ACE,
RAD54L2, CDH8, RP11-16P20.2, IGSF21, SMARCC2, IGKV2OR22-4, CHRNA3, PRAMENP, BEND5, ZNF469, IL40, C5AR2, INKA2, CD34, CAMK2B, SDHAP3, ARL2BPP3, TNFRSF1B, FAM186B, EMILIN2, IGSF9, RP1-317E23.6, RP11-345J4.3, LMAN1L, ESRP2,
CCDC157, RP4-614C10.5, YBX1P4, LGMNP1, MCOLN1, TNR, CCDC60, AC004870.5, ARHGEF10L, OR11Q1P, RP11-1166P10.6, RABEP2, OPN1MW, MX2, RP11-640N20.6, MOCS3, FZR1, CDK5, POLR2J4, RABEPKP1, OR4K3, PGGHG, RP11-127H13.1, SIPA1, DNM1P30,
MICAL3, PHLDB3, OR6N1, RP11-349A22.2, FCGR2A, RP11-475I24.7, D2HGDH, ZSWIM7, ABC7-42418200C9.1, FAM163A, RP11-497J7.2, RP1-20N18.4, LTBP3, OR5L1, MIDN, TECPR1, RP11-402P6.9, RP11-440I14.4, DUX4L34, IPPKP1, OR8A2P, INF2, MTCO1P54, UCK1, STK32A,
PRKCD, SPMIP9, NPEPL1, RP11-96L14.8, PROS2P, RP11-529H20.3, PES1P1, PPP1R26P4, RP11-528A10.1, GS1-388B5.4, HEXIM1, AC079781.8, MEF2D, NEU2, NOTO, SIAE, PSMC1P6, RP11-74E24.2, RP11-292B8.2, ABCD1P4, LRRC25, AC125238.3, MTCYBP11, ANKRD54P1, RP11-30M20.1,
RPS4XP4, CDH26, PARVG, KMT2B, UBE2QL1, KRT19P3, SOX13, OR1K1, RP11-486B10.4, LPAR5, IGKV1D-12, KCNK16, RBPMS2P1, CH17-125A10.1, SCAP, TMEM86A, PABPC1P13, MYH11, PLD2, TUBBP6, RP11-235E17.2, HMGB3P30, IGHV1-2, LMOD1, RCC2P5,
PLN, ABC7-481722F1.1, EIF4BP8, TRIM41, C22orf23, ASS1P4, RASSF1, DPT, LEMD2, TPRN, NPHP4, TRPM2, AC017104.4, LRRC32, MICOS10-NBL1, TBCD, BMP8A, EFEMP2, PCDHGC4, UVSSA, RP11-298C3.2, ERICH4, SLC35C1, KDM2A, ACP7

Transcription factor: ERG (ETS transcription factor ERG)
